Gene list: Abnormal Z Line Morphology MP:0004091
Species: Mus musculus
Database: Enrichr library MGI Mammalian Phenotype Level 4 2024
Set type: genes associated with a phenotype
Resource: http://www.informatics.jax.org/

Genes (32):
Ppp2r5c, Dst, Cacna1s, Lmod3, Ldb3, Col13a1, Actn2, Neb, Gaa, Kalrn, Klhl40, Chd4, Mtm1, Pdlim5, Smarcd3, Casz1, Calr, Mypn, Klhl31, Lmod2, Hey2, Hspb7, Stac3, Hspb8, Bag3,
Med30, Myl2, Bcar1, Des, Gmppa, Flnc, Ryr1
